Gene set: JUN
Organism: Homo sapiens
Source: Harmonizome dataset JASPAR Predicted Transcription Factor Targets
Set type: transcription factor
Association: target gene-transcription factor associations predicted using known transcription factor binding site motifs
Measurement: association by computational motif search
jun proto-oncogene. This gene is the putative transforming gene of avian sarcoma virus 17. It encodes a protein which is highly similar to the viral protein, and which interacts directly with specific target DNA sequences to regulate gene expression. This gene is intronless and is mapped to 1p32-p31, a chromosomal region involved in both translocations and deletions in human malignancies. [provided by RefSeq, Jul 2008] (NCBI Entrez Gene Database, 3725)
Link: http://www.ncbi.nlm.nih.gov/gene/3725

Genes (2956):
AMMECR1, DOCK8, ZNF691, SETBP1, ZSCAN22, ZNF181, GPKOW, GPN3, METTL17, EFL1, STS, DYNC1I2, SPATA32, CCDC40, C8orf34, GSPT1, FPGS, PCED1A, LMAN1, MLH3, CALHM1, DDR1, MYD88, GTF2H1, AMH,
LPCAT2, ENC1, PLIN5, L3MBTL2, C10orf95, CBLL1, GPBP1L1, FAM24A, NHERF4, CYP1A2, HFM1, RNF14, SEZ6, LILRB1, STAT4, GABRB3, PRNP, IGLL1, ADRA1A, RAB1B, SLC2A12, TBC1D3H, RANBP17, SYVN1, PLEKHG1,
TSPAN18, HDAC7, KIF2C, F2RL2, ZNF516, GTF2IRD1, CCDC70, DCTN2, VGLL2, KLK11, LSM14B, C2, RPP38, ZNF334, CYB5R3, PDE11A, FAM193B, FABP4, FHAD1, KCNH5, MIPOL1, AMPH, GTSF1L, TSC22D2, ALG10,
XRCC4, SARNP, MUC13, CNR2, IDH1, CPD, NRK, PTK2B, P2RX1, KRTAP9-8, PLAGL1, IFI44L, CNFN, RAI14, FBRS, TPTE2, KRTAP10-12, EML3, HNF4A, PTPN1, CLDN4, SP3, TSPAN17, SYT12, TTC13,
AKR1B15, LRRC71, VIT, IFITM2, COMMD6, PLCXD3, GPRC5C, ARHGAP22, HIPK1, POLR2I, MAGEA3, SUN2, VN1R2, H4C14, UPRT, LMO2, CCM2, MINPP1, LMBRD1, CYTL1, ARHGAP21, MAL2, RAB2B, TMEM213, NDUFAB1,
GPN1, PLGRKT, KERA, BACE2, DMKN, RABGGTB, MXD1, EPC1, PLEKHM2, GLIS3, RAB24, BCL9, SLC12A6, BTBD9, SOX10, ZBTB2, PSORS1C2, GPATCH2, OR5B2, KCNK4, DDIAS, PCYT2, PRSS55, ENPP1, C2CD4D,
MAP3K7CL, GABARAPL1, FOXE1, AKIRIN1, TIMM50, LOC653486, VAV1, TSC22D1, VEGFC, IVNS1ABP, DAPK2, IRF4, FKBP2, CLSTN3, CD300E, TEF, SLC3A2, F3, CLDND2, KHDC4, DHX34, LRG1, IFIT3, LDHA, WDR26,
IL20RB, PLEKHA7, CLCN6, YOD1, RUSF1, FRMD1, BMX, HABP2, SPAG9, CLPP, ZFP62, NAV3, GCK, IL11RA, CASQ2, MLLT1, TMEM9B, ZNF114, PBRM1, PDPK1, WFDC11, OSGIN2, GINS1, DMBX1, TARM1,
COX19, ZMYND11, IDO1, NBEAL2, GAPDHS, PRB4, CFTR, POPDC3, BHLHA15, LEAP2, RNF166, CSRNP3, KDM4C, CASD1, ARL6IP5, MYL1, NMI, SLC12A7, JOSD2, TNRC6B, CHIA, NTRK2, SYK, YEATS4, KCNH7,
S100A7P3, PXMP4, EIF3I, HSPB3, SLC9A9, SLC22A9, BAAT, OOSP2, THOC1, DPF1, SRCIN1, TAC1, SCN1A, PARVG, CRISP1, TUBB8, LOC391322, BCL3, KRTAP9-2, XAGE5, GPATCH11, CD226, ARHGEF39, SLITRK6, RTN4R,
COL23A1, NOAZFP, SS18, RBM39, DMXL1, MAD2L2, FLG, GPR3, DLC1, PRSS37, CDK10, SYNGR1, PMP22, ADCYAP1, MS4A5, LATS1, CEP112, SCGB1D2, KATNIP, GASK1A, TARP, PADI1, PIANP, CAVIN3, TMEM67,
DGCR6, GPR107, H2BC12, MYO16, TMEM156, SLC19A2, CEP120, ELF4, LORICRIN, BARD1, NLRP12, CCL4L1, BTNL3, CYTIP, PAPPA, ALKBH5, CAPN7, PROM1, SCOC, TALDO1, CEACAM19, TFAP2A, PNLIPRP3, IL17B, ZNF613,
KDM5A, PPP4R1, ADIPOR1, GRAMD2B, MB, KIF23, AMBP, CLDND1, ADGRF4, BAIAP3, NT5C1B, VAMP4, AKR7A2, MMP9, FSCN3, DNAJC1, SCAND3, MFAP2, ZMIZ2, EDF1, CLCN7, DYNC2LI1, UGGT1, PAK3, H1-8,
TRAF3, FBXO7, PRB3, RNF186, ENSA, APOBEC1, MS4A6E, TCP11L2, PRAMEF11, TGFBI, ABL2, PTTG1IP, RTL8C, AKR1B1, KCNH2, SLC4A4, SNX30, LIPA, CTRB1, GALM, ZXDB, PSMD9, NLRC3, SCG2, TRMT10A,
ARHGAP24, POU5F1B, LIF, TACO1, PLAU, SLC6A8, KLHL26, ATL3, MMP19, AARD, SLC24A4, PTPN20, SLC16A3, CFAP61, RRP15, KLRC2, RABL3, ETS2, HBP1, GPT2, EIF3B, AR, PIP4K2B, CLIC3, SPACA1,
RAB8B, TMEM205, SPATC1, NEB, ACAA1, SFTPC, ZC3H6, ZNF175, KLC4, SQSTM1, SYTL4, CTR9, NPTN, MAP1LC3B2, KRT19, SIT1, BMP10, RABEP1, PPP1R1B, FAM120AOS, ZAP70, ZC3H14, ACVR1C, KIR2DS4, ECT2,
TMEM132A, ARL4A, PPP1R27, ASTN2, FXYD2, STRA6, ACSM6, BBOX1, MIA2, PRKCI, ATF6B, KRTAP22-2, TMEM154, ENO3, CFHR3, CDH8, TNXB, BOK, GFRA1, DYRK1A, DHX35, GGTLC2, FAM234A, SYTL5, TLR4,
KPRP, LHCGR, SLC20A2, DUSP14, TTK, KRT81, ZNF219, UTS2, LURAP1L, ZNF706, SLC6A12, DNAAF2, NDUFV1, SSX5, SPARC, DPYSL4, FAP, TTN, ABCC11, ELMO2, CNGA1, MCC, STAT2, ZBTB46, RNF217,
ZNF705A, CTSW, UPP2, MYL9, NRXN3, NPS, RAB27B, GPC6, OR51E2, IZUMO2, PNLIPRP1, C1orf115, PRDM7, GIP, ERP29, APOBEC2, METTL13, IL27, NDUFB9, DTNA, GLYATL1, ITGAX, SBDS, HMBS, ATP23,
ADAMDEC1, PER1, UQCRC2, OR52D1, HOXA5, ZNF623, SPMIP8, S100A2, ZNF280D, CCDC83, FLI1, PIGQ, ARRB2, KIF3B, AHI1, CLEC11A, HSF5, KRTAP2-1, GABRA2, MRPS34, TRIB2, CRYGS, IFRD1, CASP2, MIOX,
TACC2, PGGT1B, RAPGEF3, UNC5A, PPP1R12B, AGRP, TNFAIP6, LYG2, TMPRSS15, CCDC190, PPP2R2C, GDF2, UGT2B4, RUNX2, ANKRD13C, GPR174, CFAP90, CHRAC1, CMTM6, SLC39A6, CALCB, LMBR1L, TTYH3, HDC, SFRP1,
ZSWIM2, SLC13A3, ZMYM2, CORO1B, PADI4, EPB41L1, KCNA3, TERF2, FUNDC2, CPT1B, SLC35E4, APOA5, ABCC1, LMO7, ANKRD20A2P, KCNN3, HPS1, PABIR3, CDHR3, KRTAP21-3, USP19, USO1, TRAT1, DHRS9, SLC7A8,
CRKL, NCAPH2, WDR48, TENT5B, FGF1, CTSF, EPS15, HSPB1, LIMA1, XIRP2, GADD45B, SIGLEC12, HYLS1, MEDAG, DDHD2, ZNF214, PREPL, LYZL4, TYW1B, SPINK13, UBL3, GADD45A, DAPP1, PHF3, C16orf54,
UCP3, ZP4, PHLDB3, ACTMAP, MAP3K5, TSGA10, KBTBD8, KIAA0753, CNBD1, PARN, PDE6C, XRCC1, PNLIP, PLG, LYSET, RCE1, CFAP100, C11orf87, IFNK, LYRM9, PBX4, FMO5, AK2, BFAR, APOB,
AP4B1, LMTK2, CENPC, AIF1L, MRPS30, KRTAP9-3, EYA1, CTTNBP2NL, NEBL, RHOT1, KLK13, CDA, PDGFD, TM2D1, PLS3, NUDT11, BCS1L, PHLDA2, ABCA13, PABPC1, SERPINA1, MALT1, THEMIS2, ATP6V1H, TBC1D3C,
AP1G1, SFT2D3, RAB11FIP5, SAP18, HKDC1, FCGRT, TWF2, TUBGCP3, KIF18A, RPP30, UGT2B11, ASF1B, HAUS8, FAM184A, REG4, CPSF4, GPAT4, CCDC54, CIMIP4, FAM186B, HNRNPD, MSANTD3, PABPN1L, LDB3, GNE,
NPB, RAB35, IL1RN, GALNT5, HAUS4, NUTM2F, TIAM2, GABRA3, LNX1, IRGQ, RP1, ZMYND19, PNPO, ANAPC7, NLRP3, MAPKAPK3, LYZL2, TPSD1, DNAJA3, SERINC5, MICALL1, TMEM92, KLF15, RFX4, PI15,
EXOC6, PPP2R5E, CPM, S1PR4, TMC5, PRSS22, DOCK7, FAM218A, C19orf53, OVGP1, HPCAL4, MSR1, PRDX1, SH3TC2, FBXW4, CERS4, SLC75A1, C1QC, CROT, NIT1, MEFV, GMFG, FUT8, GK, FBXO17,
ADTRP, SEPSECS, PCDHGA2, NTN5, VGF, SPATA31D4, HGH1, LOC286238, STARD4, SLC25A28, CARHSP1, ZNF671, HYOU1, IFI27L1, RRP36, PDGFRB, GAST, PRPS1L1, SNX29, XYLB, MAGOH, GAB2, CHST4, MYH6, HLA-DOB,
SLFN12, IL17F, TOX2, MT4, STK17A, TPM3, ITGA9, RNF123, FIGNL1, GCNT1, MICAL1, KRT28, C15orf62, CD5, FGL1, SGK1, NSMCE1, ADGRG5, SCIMP, FKBP1A, CA12, PGAP6, EPN2, TREM1, TRPV4,
FKBP8, SPTSSB, MOSPD3, C6orf62, CFAP53, CSNK1E, CCDC12, BCL7B, TM7SF2, SOX17, TAF1B, SULT1E1, NINJ1, PNPLA7, RIPOR2, PNPLA6, ELF3, C14orf39, CRTAC1, CCR9, CCL26, AARS1, TFG, CHRNA6, MLH1,
ARL14, ABCC12, ZNF513, CDHR2, KRTAP12-4, SSB, TBX21, SEL1L3, HYDIN, ZNF426, KRTAP12-2, POLR1B, DENND6A, SSX2B, TNFSF10, MAGIX, ZNFX1, IPPK, ALDH7A1, INMT, PTPRU, RPLP1, DMAC1, TAF9B, SPTA1,
KIF19, EFHB, CCND3, LCE2A, RAC3, DERL3, GPR149, CDC27, COMMD1, KLRC3, HADH, TRIP6, GRIN2D, AIG1, FBXO44, TBC1D16, SPRR2B, MAP1A, CCR4, CDH7, CCL14, CD86, ASMTL, BRPF1, GYPA,
ANKRD20A1, CCDC63, LPXN, DDR2, SERPINB2, TRMO, IBSP, KAZN, METTL14, KRTAP6-3, PRKCG, MRRF, C1RL, IFT88, XYLT1, HOXC4, COL4A5, RTBDN, GBGT1, ALPP, CXCL17, TNFSF11, ABHD2, ANK3, SLCO5A1,
KIR2DL4, LINC01588, NOLC1, CFI, EVX1, CRYBA2, UGT1A9, HLA-E, C20orf203, MOB3C, NSD2, SACK1G, DYRK2, SAXO1, ABLIM1, PFKFB2, NCBP3, CATSPER2, SELENOP, PINX1, ASIC5, CACNB4, AK8, CNTN6, PRKAR1B,
SLC30A8, TMEM100, LOC200726, EEFSEC, PRPSAP2, TRIM55, FAM25A, GABRD, EXOSC10, SLC25A22, ORM1, NAA60, USP14, NDST1, ESM1, CHST14, GFM1, UBC, TFAP2E, LECT2, DMRTA1, ZNF827, ARAP1, PTCHD4, UBE2E1,
TPO, MYL10, NMD3, DDX3X, ACLY, LDB1, DCN, C6orf47, LMNA, NEIL1, TMEM14EP, SLC8A3, CPSF7, ABCC10, HPX, ESR1, MAOB, EFNA3, SPATS2, ITGA2, HOPX, LAMTOR5, ZCWPW2, UVRAG, ZNF792,
NKX2-8, UBAP2L, APLF, NAA15, CAB39, VSTM4, ANGPT1, KRT16, BOLA3, PRR29, BLID, BLOC1S5, ZFYVE1, RWDD1, HOXB5, DCT, IGF2, ORMDL3, LIMCH1, S100A6, KLHL33, ZNF593, TENT5D, LTA4H, RTKN2,
S100A7, SMARCB1, PSMA4, AIP, KIFC1, AGBL4, CLCA2, ANKS3, HTR3A, FAM133A, MINDY3, SSX3, PTS, DAW1, STK11IP, CLCA1, SCARA5, ELK1, DPYD, EMILIN2, KNL1, ZNF780B, SPOP, MPIG6B, PABPN1,
CADM4, TRPM4, UBE2D2, ATG9B, ZNF16, KRTAP19-6, TNC, MS4A13, CLCF1, ITM2A, CD27, GPR37L1, RND3, VAT1, HBD, KLF4, HEPH, LHFPL7, PKD2, AMOT, RLBP1, PFKFB3, COL8A1, POU1F1, TMEM69,
CLCA4, HDAC11, SNTN, BBC3, XIRP1, TSPAN5, ILRUN, SNCB, UCN2, MT2A, DBNDD1, UGT2A3, USP6NL, ITPKC, REX1BD, BCAP29, UBE3B, TMEM175, EXD3, TRPM1, ZNF154, TUBGCP5, KIAA1671, ZBTB1, ERICH6B,
KRTAP3-2, MFAP4, FBXL4, PIP4P1, ETHE1, ADPRM, RIMBP2, TJP2, RFPL3, CMIP, TAF1, NEU1, MCM4, OAZ3, LAMA3, NEU4, NECAB1, FABP6, ALPL, KRT20, BMPER, ZNF134, PF4, ATP6V1B1, TSPAN15,
LELP1, PTPRD, ITM2B, ZSCAN9, CCDC152, STAG3, CLDN16, TM4SF20, ABLIM3, CIAO2B, SRRM3, TMEM130, ASXL1, COL25A1, AMPD3, CFP, DPH3P1, IL34, C17orf58, SLC22A20P, CRYL1, MYADM, CAGE1, HOXC6, SERPINB9,
TEX101, CYP8B1, IMPA1, ERH, UGT2B10, KLHL41, ANKRD53, DSC2, ALKBH3, DDO, CFLAR, TRIM45, SLC25A23, MARK1, DNAJC6, APOA1, MMP12, PDE6H, RPS6KA4, RFT1, IL36G, TOGARAM1, TNNI3, PPAN, TMEM131,
PNMA3, PDE2A, SPINK6, PSMC4, CXorf65, XKR8, CLDN20, MTMR2, PCDHA4, ROBO4, SLC4A1, TRIM58, NCBP2, GET3, IL21, IQCK, TRAPPC13, ZNF560, ZNF676, ODF2L, ZNF256, ACY3, CYP4F3, CCDC81, CYP7A1,
KLHDC4, LAMA2, DCLK1, PIP, AZIN2, COL22A1, KDM8, LSM14A, AADACL3, TAF8, AKIRIN2, CA9, KLK12, NT5C1B-RDH14, RIF1, CYP2S1, SVEP1, TACR2, KIAA0319L, UBE2L6, ZNF384, PAIP2, USP53, RAB3B, TBC1D14,
IRAK1, THTPA, NDUFB4, NGF, PPIP5K1, KRTAP11-1, SLC35A4, IFI16, PDCD1LG2, EXPH5, LINC02909, MYO10, EIF4A1, EPHA6, FCN1, ANGPT2, TEDC1, SIRT4, ARHGAP23, REG1B, SCAND1, OBP2A, RASSF5, PHACTR4, RDH13,
CALML5, ERG, SH3TC1, KDM6A, KATNAL1, DDX60L, GAS6, RNF43, MAGEB6, IGSF3, FBLN2, PARP12, MAP7D3, IRX1, ZNF267, ASGR1, IRF3, PRELID2, BEND6, PGLYRP3, DCTN3, EPB41L2, RELT, TINAGL1, CALM2,
STMN1, SUMF2, UTP14C, STARD13, RTN4IP1, KDELR1, TRPA1, RBP5, PRAMEF9, CLHC1, ZNF142, MAST2, GALNT16, GAPDH, MYO1E, PLCD1, ASB2, CBX6, AQP4, WIZ, ATP2B2, CCNY, CSAG1, PPT2, ILF2,
MELTF, EGF, VGLL4, PRR9, IL21R, MYO1B, SLC17A3, WDR44, SP110, PIGS, EREG, CDK16, IL9, KCNN4, OTOA, IL31, COL19A1, AQP2, UPK3B, KLK3, USP9Y, HGSNAT, SBSN, ACBD4, PCNX2,
RRAGA, FSAF1, HSBP1L1, PSMD2, LYSMD4, BRAF, NDUFAF5, INSC, ALDH5A1, MYADML2, TCEAL1, H4C15, IQUB, ERN1, MRPL41, SIN3A, SLC25A52, GPC1, MAGEB2, STXBP4, TM9SF3, RPL18, HDAC3, ZWINT, PLEKHG3,
SLC8A1, PIGO, MEPCE, CACNA1A, PLA2G4F, PTMS, ZBED8, CHD1L, TBX22, TOP3B, CDH17, NME1-NME2, PIK3C2B, ZNF695, DDOST, PMPCA, TEC, OR51I1, PIK3IP1, OR51M1, LY6G6C, SPATA46, CDIP1, CELF6, EIF4E,
UBE3A, TMX4, ADGRG6, HPGD, PRAMEF15, LIPG, TSPOAP1, CHST6, CMTM5, RNF182, NDUFC1, SMOX, MAP7D1, STEAP3, STARD8, MLX, RANGRF, GCSH, SOX15, SETD6, TP53I11, NT5DC3, EVI2B, CD109, PTPRR,
H2AC16, SLC25A4, PRMT7, CNTLN, SH3BP5, FBXO15, NME3, NRF1, ZNF606, ROR2, GPR183, ALDH1A3, PLBD1, KCNMB4, WDR76, P2RX3, DIAPH2, CHLSN, SNX18, TNIP1, AASS, SMAP2, DTHD1, GCA, FOXA1,
MCTP2, PATE3, NMT1, BRCA1, MGAM, ZFTA, UGT2B17, SYNCRIP, GYG2, SLC16A6, VPS53, CLDN15, TEKT3, ERRFI1, DGKG, ARSD, CPXM1, MFSD1, CHRDL2, SFTPB, ADD1, KRTAP5-7, HEG1, RASL11B, TRIM42,
RPS6KC1, RAD51D, UCN, MAGEA11, SRRM5, DUSP13B, RNF180, RIPK4, GREB1, TPSAB1, RFTN2, ZNF135, VAMP5, ANO2, PLOD2, ALS2CL, NBPF1, CCRL2, MAP9, PPARD, TBCA, SNTB1, SLITRK2, ARB2A, C12orf57,
KBTBD6, LIMS3, UNC5CL, SUPT4H1, ASB5, RTKN, ETV1, PCSK1, CLUH, LSM11, GPATCH4, LINGO3, CFAP46, LHFPL2, HAL, ODAM, RAB20, PPFIA3, LBR, CLSPN, C19orf48P, LRRC8B, DKK3, CIMAP2, SCGB2A2,
ABCB8, SIRPG, ATAD3A, TCEAL7, MRGPRX4, ME2, FLNC, CXADR, TIMM23, RERE, RHOB, CRB1, VDAC2, MICAL2, THUMPD2, EPHA3, TNN, RAP1B, ADPGK, TNFRSF1A, FABP3, BIRC3, MMP14, GSR, ZNF862,
DDTL, OR52B4, FAR1, PRPF3, C19orf12, SCEL, TMEM229A, S100A16, CLRN3, TTLL10, INTS14, IFTAP, SLC28A1, EPHB3, SLC38A1, MMP23B, CDH26, DPY19L4, FCHO1, SEC23B, TBCE, ANK1, FUCA1, RBPJ, SPAG1,
HEBP2, RHBDF1, DISC1, IVD, PTPN11, OXR1, DGCR6L, PCDH17, INPP5E, RTEL1, IRAG1, PEX1, FECH, LILRB4, NCOA3, PHF24, SLC60A2, SSH1, SEC23A, SHPK, BPIFB4, PIPOX, ADAD2, VTCN1, CABIN1,
TXNDC15, PCSK6, CKS1B, AQP1, RAB3IP, OPN4, SERPINA3, VKORC1, MTFR2, C20orf144, FAM53A, HMGA1, DGKZ, MDH1B, TTC9B, COTL1, FAM217B, GAPVD1, EPHX1, SIX2, C11orf42, RASSF3, BHLHE40, CAPN2, NEK4,
ATXN1, FAM111A, ODAPH, CLDN11, CRYGD, VAV3, CDHR4, CDH11, JUN, RAB11B, GNRHR, SLC38A6, ABCB10, GBX2, ADRA1B, KLF2, HPS3, CLDN18, CEBPB, RHOU, TMT1B, ELL3, ZSCAN21, PCDHGA11, PALLD,
MOV10L1, GLIPR1, SET, CLEC12A, SCRT2, C1orf162, SEC62, IKBKG, CNR1, ARHGAP27, BTLA, ZNF614, SSX2, HS6ST1, UBE2A, CYLC2, SASS6, SERPINE3, BTBD19, MYG1, USP6, HSP90B1, PPAN-P2RY11, HCP5, FOSL2,
DTX3, GAL, FAT2, CYFIP1, MYH8, TFAP2B, ZNF441, PRRT1, CD14, ZNF331, RPP21, ITGAV, H2AZ1, NAA38, KRTAP9-4, NSL1, POU2F2, CNTN5, CHST11, E2F2, FNDC5, GAK, TET2, ITIH4, HTN3,
OR2H1, ERCC6L2, ZNF586, MUC20, KAT6A, LTBP3, MMP13, DPF3, QTMAN, MLIP, FILIP1L, CSHL1, SENP8, ZNF436, ASCC2, AGER, PCSK9, NOXRED1, TANGO6, INSIG1, FSCN1, ZSWIM5, RAP2B, SNRPA, FOXR1,
PAK6, FHIT, STAT6, KLF7, CSGALNACT1, CKAP2, RNF183, BCAS2, PLCE1, DNASE1, BDKRB1, AXIN1, MFSD12, LOC81691, ITGB4, ATF5, C10orf53, NETO2, SPIN2B, APOL3, GGTLC1, PCMT1, GRHL3, PGAP1, MRPL21,
CBLN3, FBXL16, BLVRA, SLC15A1, TSPAN3, XKRYP7, BLCAP, AREG, TSEN15, COL24A1, DYNLT4, PABPC5, ADK, CNN1, LPAR6, DLEU7, PDZD9, SV2A, KCNMB3, PLOD3, SERF2, PAPSS2, EQTN, RNF113B, CD8B,
OBP2B, KIF9, MAPK8, SCG3, DEDD, GPD2, GARIN2, ERI1, FKBPL, PRSS16, EGFLAM, LINC02693, FBXO3, MID1, TRIM16L, GAN, FSTL1, IQCN, QPCT, ALKBH8, SFR1, NR5A2, ENTPD3, SLAMF9, SLC2A5,
CHST5, PIM3, PRIMA1, EVC2, RASAL3, PCDHA2, SATB2, ZNF461, PHF13, RPS10-NUDT3, FMR1NB, PI4KB, MRPL1, GIMAP2, CT55, KLHL31, KCTD20, RAB17, TINAG, TLE2, RTL8A, TUSC1, FCHSD1, NR2C1, DNAH11,
ITGAD, FNIP2, NR1I3, SLC35B1, TCHHL1, DNAJC15, PTOV1, PALD1, TBC1D3B, AKT1S1, ZMYM5, SCAPER, EFEMP2, FST, AADAT, ITGA4, DEFB126, S100A7A, UST, CRBN, STEAP2, TBCB, ARHGAP30, CCDC110, YWHAZ,
PFN1, GNAS, TGFBRAP1, PALM2AKAP2, PLGLB2, XKRY, NEK6, JAK2, LRRN3, GGT1, TNFRSF8, GBA2, ZNF597, LHX8, GTPBP2, NDUFA9, HMOX2, ARHGEF6, PIGH, VSX2, SEMA4A, DOCK6, MAGEE2, THOC6, CHMP5,
ZPLD1, FAM181A, PKNOX2, CYP39A1, NBL1, PPP2R5B, FGB, UBA52, ERBB2, PRDM1, PTH1R, SIGMAR1, KEAP1, LOC154872, FXYD6, MDC1, CEP131, DENND4C, PHF5A, LARP4B, BTBD1, CUX1, PBDC1, MAB21L3, KLHL38,
RAPGEFL1, CRACDL, SIGLEC9, NCEH1, PPP1R12C, NAA16, PADI2, MYOD1, VCX3A, PTPRA, HEATR5B, PCDH11Y, XKR4, SH2D1B, ZNF396, NKAIN2, NDRG2, ERICH5, IL15RA, PCBP3, ANO4, MLKL, CMPK1, ETNPPL, RAB34,
NDUFB11, RORB, SLC9B1, CIB2, SZT2, TGFB1, SLC66A1, TP53, KLHL13, AHNAK, PCYOX1L, ZFYVE27, FBLN5, MPRIP, LYSMD1, TRIM34, ZDHHC17, OAS2, JPT1, NRL, SMG9, TUBB3, FAM3B, DPP7, SPRY3,
C8orf48, GKN1, COL17A1, FIBCD1, TMEM40, INO80B, IL6, SLC2A6, SPAG16, TNFAIP3, TMEM41A, CYP2C9, NXT2, MRAP2, SH3RF2, SDSL, UBE2D3, FAM174C, XAGE2, ANKRD44, KCNJ11, ZNF530, TSPAN10, ODAD1, POU2AF2,
IFNG, NCALD, PRR5, REEP4, DENND1C, DIPK1B, MASP1, HBQ1, PRSS8, PTCH2, PIGR, SPANXN3, LPIN3, STAT5B, RUNX3, GABRB2, DMPK, PCNX4, NEIL3, CALHM3, TMEM221, BMP15, RBM22, ZNF622, RCC1,
CTDP1, UGGT2, PRKN, AP1M2, VCX2, RNF175, ZNF526, ANKAR, AGL, MACROH2A1, NEDD4, RPN1, FGF13, ADAM33, DEFB4A, DKK4, MED29, GNAT2, SPPL2A, TM4SF19, MAGEA2B, ERGIC2, C19orf33, UBE2I, GSDMC,
DCD, AIRIM, STYK1, HYCC2, RAD51AP2, FAM50A, FANCC, HMCES, ZSCAN5A, GYPE, CARD8, DOCK3, RNF133, SAMD3, NME1, GRB10, SRGAP3, LGALS8, KALRN, ZGRF1, CCL15, MRPS21, PSAP, LRRC15, FAM153B,
TRIM17, SLC6A17, DEDD2, KRT2, OLFM4, DAOA, PUS10, DYNLT3, DENND1A, GPRIN1, WDR59, KLHL21, SEC61A1, TNIP3, OR2C3, RASIP1, DRG1, SPRR2F, IGF2BP3, C1orf54, ACSL3, SDHB, PAK5, DPPA4, AMY2A,
OAS3, METTL21A, FCRL6, DGCR2, COQ8B, STMN4, MBLAC1, IGFL3, CADM3, ACTR3C, INAVA, CHID1, COL6A3, ZC4H2, GAL3ST2, ZNF479, TXNL4A, MGP, RHOJ, GLYATL2, SMR3A, CARD6, ANKRD26, NOVA1, TMEM120A,
MITF, CCIN, CHST7, ARSL, ELL, MTTP, C1QTNF6, KLHDC3, CSNK1G3, DPP8, DPP4, HSPB6, UGT2B15, C5orf15, NDUFA2, TTC7A, POMGNT2, NDRG1, SLC13A4, NUP35, VCX3B, GYPB, A1BG, TRIP11, LFNG,
NHSL3, PTGFRN, GNPTAB, MPHOSPH10, PLEKHG5, GPHRB, FCRL4, CD59, KAAG1, KRT13, TEFM, NXF5, HSD17B3, ZDHHC11, ACBD5, PLEKHG7, PDIA5, CCDC88A, MYBPHL, EBI3, WNT16, ZNF507, CEACAM20, TP53TG5, TCOF1,
FCGR2B, AFF2, FBXW8, DPYSL5, SOCS7, PLPPR2, EXOG, BEND7, MANEAL, DHRS3, TRAPPC12, ERAP1, CLCNKB, LPP, UBXN11, YAE1, WDR37, KLC1, ANKRD46, ALDOA, POU3F1, IBTK, LDHAL6A, ABHD6, TDRD3,
KANK3, GATAD2A, HTR7, CENPM, ZNF365, ARHGAP28, GPR34, CNST, PDCD5, GSTK1, CATSPER3, TXNDC8, PACSIN1, CCDC157, ZFP91, ACR, DACT1, SPATA31E1, BNC2, RPL23A, PRR7, ELOB, TRIM54, LYSMD3, RAC2,
CDKN3, CDC25B, GPX2, SLC46A2, LASP1, MYO5B, DSCAM, SUPT16H, CEP128, ISM2, IL36B, ARPIN-AP3S2, G6PC1, SPINK7, BPGM, ZNF585B, ZBTB47, KRT18, VNN1, CBFA2T2, MEPE, SMCO2, CCDC28B, SLX1B, ROPN1B,
SLC5A10, MCEMP1, CCDC22, PKP3, SELL, CCDC185, TMEM168, ACAT1, CARD14, ADAR, BDNF, BCL2A1, SLC7A3, UGT2B28, TTPAL, MED24, APOBEC3B, ZPBP2, NXF1, PCDHA9, SYT3, TUBA4A, THSD7A, HACD2, PDE7B,
CA5B, TMEM200C, UBE2E3, HLA-G, ANKRD31, TMEM186, CUTC, MYCBP, ADGRF2P, MSMO1, IFT38, TRIQK, SPMIP4, LAP3, FCRL2, NUP93, STEEP1, TRIR, KLHL6, GTPBP4, HSPBAP1, SMURF1, TRIM29, IFI30, PRF1,
COL6A1, ZBTB32, LIPM, DSCR4, ZG16B, OLR1, NELFB, RNF6, HAVCR1, SPRR3, TIGAR, GBP2, TP63, NUDT8, CD36, COMT, CREM, HMGB4, ATG13, KLRG2, ZNF425, TMEM39B, RBCK1, RAD54L2, PLXNB3,
TMEM135, CARD16, TAF5L, AKAP3, PLCD3, ZNF415, TBATA, WDR81, SAP25, PHPT1, COMMD10, CEP57L1, VPS4B, FADS2, ITGA6, ASIC2, ARMH1, DENND1B, DCLRE1C, PLEKHB1, MYB, PRMT1, CDIPT, SLC28A3, EFCAB13,
TBC1D3, TBC1D1, ACTRT1, EPB41, GBP3, HRH1, CHCHD2, TCEANC, TUT4, RIMKLA, GPX4, LAMC1, GABRE, TRPC4AP, RPIA, RPL23, WDR49, DYNC1H1, CHST8, SLC9A8, DOLK, KHNYN, CSE1L, PIM1, FAR2,
HK1, TPSB2, INKA2, KLHL40, GNRH1, RIC1, DLG2, FERRY3, NRXN1, CX3CL1, NPEPL1, TNFRSF14, GFAP, SRP9, KCNT1, LRRCC1, TPD52L3, MUC15, KRT14, RALGAPA2, PRPH, GLI3, USP51, MIF4GD, METTL22,
NUBPL, ZNF554, WWOX, SYNE2, DPY19L2, CLN6, LCNL1, CLMB, NRIP2, ENTR1, IPO8, ANKRD20A3P, ALDH3A2, LRRC38, ZZEF1, MOCS3, MFAP1, ATP6V0A2, GARIN4, IFNA2, SLC20A1, RBM19, POLE4, TSPYL4, TLR6,
MICU1, KIAA1328, ARID1A, CNGB1, C1orf226, SAT1, XKR9, NFRKB, TEN1, DNASE1L1, ZNF668, RTN1, ECM2, CXCL5, MYT1L, NAALADL2, TMEM212, RING1, TRMT5, ZNF683, SH3PXD2B, COLQ, KRTAP4-4, ICA1, DERA,
EN1, RAPGEF1, PNCK, KCNE1, C10orf90, SPRR2D, NHERF2, GRM4, GLRA1, RRS1, ARPIN, TC2N, PMFBP1, CACNB2, SPINK9, TMEFF1, C6orf136, ZNF133, SHTN1, BSDC1, TMEM203, TAS2R13, CPOX, DNAH1, PRAMEF20,
REG3G, KDF1, NACA2, MIEN1, RPL15, NPM1, TMTC2, SLTM, CYP4F8, PPP2R5A, KRTAP4-2, IQCF1, SPATC1L, NT5C2, SCGB1C1, NKAPD1, DUSP23, GSTA4, STATH, SORD, FGG, PRR34, GNPNAT1, KANK1, PLEKHG4,
C1QBP, PGBD2, CARS1, NOS3, TMC7, ARHGAP8, CLEC4M, CNIH4, VPS45, NEURL2, PHF20L1, ALDOC, PGLYRP4, SIAH2, ZNF75D, MRPL2, SLMAP, GATA3, SERPINB7, RRM2, TRIM9, CCDC126, C5orf22, SGCB, PACSIN2,
RAB29, YIPF4, SYTL2, SLC10A6, DGKH, HHEX, NUTM2G, SPART, ARL16, PVRIG, ZBTB40, PRRT4, ALDH3B1, IGFL1, TECPR2, CCK, CD101, ZDHHC22, LEMD1, EPHA8, PSMG3, ARHGAP17, CBX3, SLC11A2, SUCLA2,
MTRES1, SPINK4, DCAF10, C22orf15, FRMD4B, SMYD2, TMLHE, PLAC8L1, TACSTD2, SHOC1, PMVK, NMNAT1, CKMT1A, CNBD2, MX1, EBLN2, ACMSD, LAMA5, MRPS11, GZMB, CCR3, MAEA, L3MBTL1, PSMB11, LAMB3,
SLC47A1, SLC7A4, KLK9, GRM6, ALDH3A1, EHD2, ACYP1, TLR2, CTSE, NDUFB6, SF1, UBN1, CCNC, VPS8, UBALD2, TLK1, PTPRO, SSBP2, GUCY2F, ZNF527, CLMN, SPCS2, PDLIM2, TSSK6, KCNK10,
C4orf33, ADAMTSL4, SAAL1, WDR13, SMIM14, EIF4E1B, YIPF5, KCNMB1, PARK7, ZNF587, NANOG, MAB21L4, PRMT2, YPEL4, IP6K2, PTPRB, ACTRT2, MRTFA, KRT27, IRGC, ARHGAP9, EGLN2, INF2, CLDN2, IL3,
CKMT1B, ARF4, MROH8, STK3, NUDT10, CLNS1A, ZXDA, ARHGDIG, HELZ, CYLD, NADSYN1, DNASE2B, RASSF8, TCF20, ZC3H3, SMG6, CHRNA9, AIRE, WWTR1, TGIF1, NOTCH4, TFEB, PLEKHM3, HENMT1, LRRC74A,
DENR, SLC52A3, AGMAT, RAB26, ORC4, CD320, KPNA4, SYT13, ANKRD20A4P, PCDH11X, SLC35H1, THAP4, CRYGN, SHC3, GPAA1, SYT15, DDT, PFDN2, CEP70, MMRN2, PEX5, C1QTNF7, DNAJC10, CCDC142, NDUFA13,
MYO6, GJB5, ZCWPW1, FSTL5, GLIPR1L2, ZNF205, NHLH2, EXOC4, MAP4, GLRX, MZT2B, ERLIN1, CORO2A, FGF2, YWHAH, CRABP2, UTP3, SPTBN5, DUSP22, SLC1A5, CPEB3, TMPRSS11BNL, RNASEH2A, SLCO1B3, ZBTB39,
SELE, PRAMEF4, ETS1, SULT6B1, CCN2, GSTO2, ICAM2, PLAUR, PCCA, PRKAG2, FH, CCL4L2, KLK14, CLDN8, MBD2, STAP1, MT1A, HAS1, SMYD5, CTSK, CSGALNACT2, EIPR1, DBF4B, GLUL, RBM4B,
SFTA3, SCO2, TLN1, ZSCAN31, RUBCNL, KIRREL2, NRDC, CADM2, EPC2, IL37, VEPH1, ADAT1, SIGLEC7, FLACC1, AP2S1, SVIL, THSD1, ARSG, VAMP1, DRC11, SPEM2, PRMT2IP, ZNF222, SLX1A, MTSS2,
BCAS4, TCF24, VASP, JDP2, SNX11, MAPRE1, SLK, SPDYA, SLC41A2, SPMIP5, C1orf198, PDILT, SPRR2E, C1orf122, CLIC2, RASL12, EIF5A2, OGT, FZD1, LYPLAL1, NFIA, KCNJ15, GPR137, LIN28A, MED28,
PSPC1, KCNJ6, ATP8B1, GIT1, EPHA5, FCGR2C, CAVIN2, ZNF394, CCDC86, VTI1A, COPS6, SKAP1, WFDC10B, CLTRN, RIN1, RAET1E, AEBP1, CLUL1, RGR, TP53BP1, SMYD3, CTSO, HK2, AKAP19, ZNF165,
ALOX5, SPAG5, H4C16, CYC1, C8orf74, TLR7, PRDM6, BAG5, CELF2, DKC1, DDX27, TRPV6, XKR7, TBC1D3F, BEST3, BUD31, NAGPA, ATG16L2, GPR35, AP4S1, TXNL4B, PLEKHJ1, DLK2, NTAQ1, CABLES1,
RARB, KRT23, PRICKLE2, RBM27, CRYBB3, RARRES1, ASB11, PGR, NRG1, CAPN8, LRP2BP, SPAG11B, TSPO2, REV1, DYM, RGS2, S100A5, MEIOB, SOHLH1, IKBIP, RPS10, ABTB3, GPRC6A, RTN4, PRKAG3,
CSTL1, RFX5, MAGEA6, AGAP11, CRYGC, SLC22A16, WIPF1, TAMALIN, BMPR1B, TG, MYBPH, LPAR2, CCR7, TAF6, LMAN1L, CLEC7A, BCAR1, SLC5A3, CHIC1, TMEM74, DISP1, TLR10, UBE2G1, ATP1A4, ADPRH,
CASP8, NTNG1, SYN3, EMCN, IL31RA, RIMS1, MZB1, UBE2V2, ZNF10, INIP, NCF1, ASB8, PNP, FLAD1, LVRN, STK10, HMBOX1, NBPF11, CLK4, FAM149A, GAS2L3, LIM2, ZSWIM7, HS3ST5, CDC14B,
TSHR, RDH12, ARSB, N4BP3, SPRR2A, ZBTB20, TIGD2, COPS3, STXBP6, PTPRH, MLN, CSRP3, ADD2, CD82, STK40, AMIGO2, KRT86, ZNF335, FAM178B, LGALS7B, RSPO4, ZNF689, LARP1B, OXSM, VCPKMT,
ADAP2, HELZ2, ASCL4, MBNL3, FUBP3, EIF4ENIF1, MUL1, FBXO30, APOM, TPM4, DOK3, LINC02694, CYP11B2, GALK2, ADNP2, FNDC8, NKD1, ENO1, RGS22, CEMIP, SLITRK4, GCLM, ADH7, C6orf52, BUD23,
PAEP, CRYBB1, MT1B, CAND2, RASGRP3, B4GALT5, TMEM91, HSPB8, MARCKSL1, TAS2R1, MYCBPAP, GHRH, EPHB1, CDRT4, MYL2, SLC22A10, KCNK1, RIOK1, AKAP9, WDR83, BLTP2, C22orf31, MINDY1, SLC41A3, TRAPPC3,
ZNF215, TBC1D25, PLAAT4, BTNL9, AKAP13, ZIM3, TBC1D22A, NGRN, SLC35G2, MAP3K19, RBM25, SMPD2, CCDC140, PPARG, SMC1B, GRSF1, CDKL5, GPNMB, IL17C, SLC36A2, ENDOU, TTYH2, MMACHC, POGZ, IFT27,
RABGAP1, ACSS1, SEC22A, FAM227B, PARP10, VAPB, ANKRD33, LY6K, CDC42EP5, CMKLR1, DCLRE1B, DUSP9, LTBP1, GPSM1, WNT10B, LRIF1, ISX, ARGLU1, IRF8, GABPB2, PPM1M, RAD23A, TTC39B, CD1D, NGB,
ABCA4, EMP1, ZYX, LZIC, NSRP1, OLIG3, PNOC, COPS8, GNA12, ZNF740, CRISPLD1, LEO1, KCNJ16, CHRNB3, AK4, KRT9, CTBP2, CALN1, USP48, AIM2, AKTIP, BCDIN3D, SELENOT, APOBR, GPD1L,
TGFBR2, KRTAP9-9, CD34, HTN1, PLEKHB2, HIF3A, IGF2BP1, MATCAP2, CD300LB, SPRR1A, SLC11A1, BDP1, BCL9L, ZNF211, CCNB1IP1, MAST1, PDE6D, PTTG1, SEL1L2, HOMER1, NHLRC2, PLEC, DACH2, SPACA4, ZNF445,
EVI5, ZNF610, FUCA2, YWHAG, REPIN1, SLC16A5
